Organism: Mus musculus
Source: singleCellBase
Tissue: Gut

Markers, PMID 30872643 (15):
Hspb1, Lmo1, Hcar2, Urah, Mt2, Krt14, Ecm1, Mt1, Ly6a, Perp, Krt5, Krt17, Hspb8, Sfn, Fxyd3

Cell type: Basal cells, Gut
Papers: Single-cell transcriptome analysis identifies distinct cell types and niche signaling in a primary gastric organoid model
